# Non functioning pancreatic endocrine tumor

Organism: Homo sapiens
Source: Enrichr library Rare Diseases AutoRIF Gene Lists
Set type: genes associated with a disease
Resource: https://amp.pharm.mssm.edu/geneshot/

Genes (30):
- CDKN2A (cyclin dependent kinase inhibitor 2A)
- ATRX (ATRX chromatin remodeler)
- BIRC5 (baculoviral IAP repeat containing 5)
- DAXX (death domain associated protein)
- PTF1A (pancreas associated transcription factor 1a)
- CD99 (CD99 molecule (Xg blood group))
- GAN (gigaxonin)
- NKX6-1 (NK6 homeobox 1)
- NODAL (nodal growth differentiation factor)
- MSN (moesin)
- VIP (vasoactive intestinal peptide)
- SOX2 (SRY-box transcription factor 2)
- FOXA2 (forkhead box A2)
- MARCO (macrophage receptor with collagenous structure)
- REN (renin)
- KIT (KIT proto-oncogene, receptor tyrosine kinase)
- IK (IK cytokine)
- MTOR (mechanistic target of rapamycin kinase)
- VHL (von Hippel-Lindau tumor suppressor)
- PDX1 (pancreatic and duodenal homeobox 1)
- CHGA (chromogranin A)
- GEM (GTP binding protein overexpressed in skeletal muscle)
- CD68 (CD68 molecule)
- INHA (inhibin subunit alpha)
- NOG (noggin)
- TYR (tyrosinase)
- SOX17 (SRY-box transcription factor 17)
- MEN1 (menin 1)
- MKI67 (marker of proliferation Ki-67)
- CGA (glycoprotein hormones, alpha polypeptide)
